Gene list: PMC8001969 F4
Species: Homo sapiens
Database: Enrichr library PFOCR Pathways 2023
Study: PMC8001969
Set type: genes read from a pathway figure of a published paper
Resource: https://pfocr.wikipathways.org/

Genes (13):
- AK1 (adenylate kinase 1)
- DEPTOR (DEP domain containing MTOR interacting protein)
- IRS1 (insulin receptor substrate 1)
- MLST8 (MTOR associated protein MLST8)
- MTOR (mechanistic target of rapamycin kinase)
- PDK1 (pyruvate dehydrogenase kinase 1)
- RHEB (Ras homolog, mTORC1 binding)
- RICTOR (RPTOR independent companion of MTOR complex 2)
- SGK1 (serum/glucocorticoid regulated kinase 1)
- TFEB (transcription factor EB)
- TSC1 (TSC complex subunit 1)
- TTI1 (TELO2 interacting protein 1)
- ULK1 (unc-51 like autophagy activating kinase 1)
